# HP_ABNORMAL_PRIMARY_TOOTH_MORPHOLOGY

Organism: Homo sapiens
Source: MSigDB 2026.2.Hs, Human Phenotype Ontology

Abnormal primary tooth morphology. Any abnormality of the primary tooth. [https://orcid.org/0000-0002-9338-3017]

Members (85):
SMARCAL1 IL6ST FGFR2 HNRNPK WNT10B MED16 BCOR LMNA ERCC6 PURA WNT10A B4GALT7 WDR26 SRCAP SNX10 ANKH SFRP4 EHMT1 STAT3 EDAR CA2 RAB23 KCNJ2 MSX1 ZMPSTE24
TCIRG1 RAI1 EDNRA CTSK PTH1R EDA RHOA VDR ZBTB7A KDF1 GJA1 KCNJ5 PUS7 KIF7 WNT5A ITPR3 CBFB DVL1 TM2D3 EDARADD SNRPN TNFSF11 NDUFB11 GREM2 UBR1
PRKD1 LRP6 ERCC8 PCGF2 MAU2 TMCO1 RNF113A VAC14 IRF6 CLCN7 ERCC1 IKBKG ZFX CAMK2B SUMO1 KDM6A KMT2D FERMT1 CTSC TGFA ERCC4 ALPL CSTB TFAP2B LEMD2
C1R PAX9 TRAF6 FIG4 FGFR1 OSTM1 RUNX2 FLNA C1S FAM111A

Exact source: HP:0006481
